GO term: regulation of cytochrome-c oxidase activity
Species: Homo sapiens
Database: Gene Ontology annotations
Description: Any process that modulates the frequency, rate or extent of cytochrome-c oxidase activity.
Identifier: GO:1904959
Synonyms: regulation of cytochrome c oxidase activity; regulation of NADH cytochrome c oxidase
Parent terms: is a regulation of proton transport; is a regulation of transmembrane transporter activity; is a regulation of oxidoreductase activity
Aspect: biological process
Evidence codes: IMP mutant phenotype

Genes annotated directly (1):
- SPHK2 (sphingosine kinase 2): involved in, IMP PMID:20959514
